# positive regulation of transporter activity (GO:0032411)

Organism: Mus musculus
Source: miEAA, GO Annotations indirect mature

microRNAs (12):
mmu-miR-9-5p, mmu-miR-7b-5p, mmu-miR-324-3p, mmu-miR-136-5p, mmu-miR-541-5p, mmu-let-7b-5p, mmu-miR-297a-5p, mmu-miR-15a-5p, mmu-miR-3065-5p, mmu-miR-26a-5p, mmu-miR-181a-5p, mmu-miR-223-3p
